Basal Cell Of Prostatic urethra - Prostate Gland
Homo sapiens, Enrichr library HuBMAP ASCTplusB augmented 2022

Set type: marker genes of a cell type
Resource: https://hubmapconsortium.github.io/ccf-asct-reporter/

Genes (101):
PDPN CAPG PI3 PLAUR LAMB3 RASSF9 LGALS3 GPR39 AREG DKK1 B3GNT3 ARL14 S100A6 KRT23 MYOF KRT16 FGFBP1 SERPINB7 ITGB6 GPRC5A IFNE FHL2 GJB5 CALML3 CDA
LAMC2 KRT13 KRT14 WNT7A CASP1 GSTP1 S100A2 APOBEC3C DUSP6 ST6GALNAC2 EPGN CXCL2 TMEM40 CLCA4 RAB34 KRT7 EVA1A EMP1 P2RY2 TRIM29 FOSL1 SFN TNS4 ANXA3 CAV2
KRT6A SMCO2 MMP1 SCEL S100A14 COL17A1 HOXD10 CXCL3 S100A3 SALL3 S100A16 TIMP3 KRT17P1 ALDH3A1 GNA15 MISP TP63 MEIS2 TFPI2 IFNWP19 HAS3 ANXA2 IL18 KRT4 HSPA1A
GPR87 PTGS2 GJB3 PLAU PHLDA1 IER3 HOXD11 ITGA3 CFH CXCL8 CCND2 MET CAPNS2 THSD4 KRT17 NTN4 EPHA2 KRT15 KRT19 KRT17P2 KCNN4 KRT5 UPP1 CCNJL RIN1
C19orf33
